# auditory system disease

Organism: Mus musculus
Source: Alliance of Genome Resources disease annotations
Further genes annotated only to more specific terms: 447
Evidence codes: IEA electronic annotation; TAS traceable author statement

A sensory system disease that is characterized by auditory dysfunction located in the auditory system.

Associated genes (35):
- Abat (4-aminobutyrate aminotransferase): implicated via orthology, IEA based on Abat (Rno)
- Arc (activity regulated cytoskeletal-associated protein): marker via orthology, IEA based on Arc (Rno) | implicated via orthology, IEA based on ARC (Hsa)
- Bdnf (brain derived neurotrophic factor): marker via orthology, IEA based on BDNF (Hsa); IEA based on Bdnf (Rno)
- Edn1 (endothelin 1): implicated via orthology, IEA based on EDN1 (Hsa)
- Eftud2 (elongation factor Tu GTP binding domain containing 2): implicated via orthology, IEA based on EFTUD2 (Hsa)
- Egf (epidermal growth factor): implicated via orthology, IEA based on EGF (Hsa)
- Fdxr (ferredoxin reductase): implicated via orthology, IEA based on ARH1 (Sce)
- Fgf2 (fibroblast growth factor 2): implicated via orthology, IEA based on FGF2 (Hsa) | marker via orthology, IEA based on Fgf2 (Rno)
- Fgfr1 (fibroblast growth factor receptor 1): implicated via orthology, IEA based on Fgfr1 (Rno)
- Foxc1 (forkhead box C1): implicated via orthology, IEA based on FOXC1 (Hsa)
- Fscn2 (fascin actin-bundling protein 2): implicated, TAS (Fscn2<em1Fhan>) PMID:30082328
- Gja1 (gap junction protein, alpha 1): implicated via orthology, IEA based on GJA1 (Hsa)
- Gjb2 (gap junction protein, beta 2): implicated via orthology, IEA based on GJB2 (Hsa)
- Gjb6 (gap junction protein, beta 6): implicated via orthology, IEA based on GJB6 (Hsa)
- Grin2a (glutamate receptor, ionotropic, NMDA2A (epsilon 1)): marker via orthology, IEA based on Grin2a (Rno)
- Hgf (hepatocyte growth factor): implicated via orthology, IEA based on HGF (Hsa)
- Hoxa2 (homeobox A2): implicated via orthology, IEA based on HOXA2 (Hsa)
- Il10 (interleukin 10): implicated via orthology, IEA based on Il10 (Rno)
- Il4ra (interleukin 4 receptor, alpha): implicated via orthology, IEA based on IL4R (Hsa)
- Il6 (interleukin 6): marker via orthology, IEA based on Il6 (Rno)
- Mthfr (methylenetetrahydrofolate reductase): implicated via orthology, IEA based on MTHFR (Hsa)
- Mtr (5-methyltetrahydrofolate-homocysteine methyltransferase): implicated via orthology, IEA based on MTR (Hsa)
- Myo7a (myosin VIIA): implicated via orthology, IEA based on ck (Dme)
- Pde5a (phosphodiesterase 5A, cGMP-specific): implicated via orthology, IEA based on Pde5a (Rno)
- Six1 (sine oculis-related homeobox 1): implicated via orthology, IEA based on SIX1 (Hsa)
- Slc26a5 (solute carrier family 26, member 5): implicated via orthology, IEA based on SLC26A5 (Hsa)
- Tlr2 (toll-like receptor 2): implicated via orthology, IEA based on TLR2 (Hsa)
- Tlr4 (toll-like receptor 4): implicated via orthology, IEA based on TLR4 (Hsa)
- Tlr9 (toll-like receptor 9): implicated via orthology, IEA based on TLR9 (Hsa)
- Tnf (tumor necrosis factor): marker via orthology, IEA based on Tnf (Rno)
- Ucp2 (uncoupling protein 2 (mitochondrial, proton carrier)): marker via orthology, IEA based on Ucp2 (Rno)
- Ucp3 (uncoupling protein 3 (mitochondrial, proton carrier)): marker via orthology, IEA based on Ucp3 (Rno)
- Ush1c (USH1 protein network component harmonin): implicated via orthology, IEA based on USH1C (Hsa)
- Vegfa (vascular endothelial growth factor A): marker via orthology, IEA based on Vegfa (Rno)
- Zscan10 (zinc finger and SCAN domain containing 10): implicated via orthology, IEA based on ZSCAN10 (Hsa)

Identifier: DOID:2742
Synonyms: ear and mastoid disease; ear disease; ear diseases; otological disease; otological diseases; otologic disease
Parent terms: is a sensory system disease; is a Otorhinolaryngologic Diseases
Child terms with annotated genes: tarsal-carpal coalition syndrome (1); tympanosclerosis (3); retrocochlear disease (33); inner ear disease (345); external ear disease (1); middle ear disease (72); Congenital Microtia (11); Hearing Disorders (377); Otitis (63)
